ZBTB9
Homo sapiens, miEAA, miRTarBase mature

microRNAs (9):
hsa-miR-1-3p, hsa-miR-106b-5p, hsa-miR-93-5p, hsa-miR-20b-5p, hsa-miR-218-5p, hsa-miR-519d-3p, hsa-miR-20a-5p, hsa-miR-505-3p, hsa-miR-17-5p
